ac (achaete)
Drosophila melanogaster, TFLink, small- and large-scale evidence

Targets (11):
ac, Brd, E(spl)m2-BFM, E(spl)m4-BFM, E(spl)m6-BFM, E(spl)m7-HLH, E(spl)m8-HLH, Ocho, phyl, sca, sens
